GO term: galactose metabolic process
Species: Drosophila melanogaster
Database: Gene Ontology annotations
Description: The chemical reactions and pathways involving galactose, the aldohexose galacto-hexose. D-galactose is widely distributed in combined form in plants, animals and microorganisms as a constituent of oligo- and polysaccharides; it also occurs in galactolipids and as its glucoside in lactose and melibiose.
Identifier: GO:0006012
Synonyms: galactose metabolism
Parent terms: is a hexose metabolic process
Child terms with annotated genes: galactose catabolic process (8)
Aspect: biological process
Evidence codes: IBA biological aspect of ancestor; IDA direct assay; IEA electronic annotation; IMP mutant phenotype

Genes annotated directly (3):
- Galk (Galactokinase): involved in, IEA; IBA
- Gal (beta galactosidase): involved in, IDA
- Galt (Galactose-1-phosphate uridylyltransferase): involved in, IMP PMID:22736462; IEA

Genes annotated directly: involved in, IEA (7):
- CG10467 (uncharacterized protein)
- CG10996 (uncharacterized protein)
- CG32444 (uncharacterized protein)
- CG32445 (uncharacterized protein)
- CG4988 (uncharacterized protein)
- CG9008 (uncharacterized protein)
- Gale (UDP-galactose 4'-epimerase)

Further genes annotated to more specific terms (2):
- Ect3 (Ectoderm-expressed 3)
- Pgm1 (Phosphoglucose mutase 1)
